Organism: Homo sapiens
Source: Enrichr library CCLE Proteomics 2020
Set type: proteins with high abundance in a cell line or tissue by mass spectrometry
Resource: https://portals.broadinstitute.org/ccle

Genes (566):
A2M, AACS, AAK1, ABCA1, ABCA13, ABCC4, ABHD12, ABLIM3, ABR, ACAD11, ACBD6, ACLY, ACTR10, ACTR1A, ADAMTS1, ADIPOR1, ADISSP, ADPRS, AGO1, AGTPBP1, AIDA, AK6, AKAP12, AKR1C4, AKT3,
ALDOA, ALDOC, ALKBH4, ALKBH6, AMDHD2, AMPD2, AMZ2, ANKMY2, ANKRD13A, ANKRD20A1, ANKS3, ANO6, ANXA4, ANXA6, APAF1, APOBEC3G, APOL1, APOL2, ARAF, ARB2A, ARHGAP22, ARHGAP29, ARHGAP30, ARHGAP35, ARHGEF28,
ARHGEF7, ARSL, AZI2, BAX, BCAS3, BCAS4, BCL10, BCL2, BHLHE41, BICC1, BICD1, BLMH, BMP1, BNC2, BNIP3, BOK, BTN3A3, C4A, C7orf25, CA12, CA9, CAMK1, CAMKK1, CAMKK2, CAND1,
CAND2, CAP1, CAPN7, CARD10, CARD11, CASP7, CCDC112, CCDC175, CCDC22, CCDC82, CCDC92, CCHCR1, CCM2, CCND1, CCNDBP1, CD151, CD40, CDH6, CDHR5, CDK4, CDKN1A, CDS2, CEP112, CEP250, CEP95,
CERT1, CES2, CFAP100, CFAP36, CFAP97, CHMP3, CHRNE, CHST3, CIAO3, CLDN2, CLIC1, CLIP2, CMIP, CNDP2, CNKSR3, CNN3, COL18A1, COMMD10, COMMD7, COMMD9, CORO1C, CORO2B, COXFA4L2, CRADD, CRBN,
CRYL1, CRYZ, CRYZL1, CTSA, CTSG, CTSK, CUTA, CXorf38, CYB5A, CYB5R4, DAB2, DAPK2, DCDC2, DCHS1, DCLK1, DCP1B, DCTN1, DCTN3, DCTN4, DDB2, DDIT4, DDO, DENND2A, DGKH, DGKZ,
DHRSX, DMXL1, DNAH9, DNM1, DNM2, DPCD, DPP4, DPP9, DPYSL3, DST, DTD1, DTNA, DUSP3, DXO, EEF1AKMT1, EFHB, EGLN1, ENO2, ENO3, ENPEP, ENPP3, ENPP4, EPN1, EPS8L2, ERAP1,
ERGIC1, ETV1, F2R, FABP7, FAM133A, FAM50B, FBXL17, FBXL2, FBXL8, FBXO3, FBXW8, FGD6, FGGY, FICD, FLNA, FLT4, FMNL3, FN3KRP, FRMD8, GAPDH, GAPDHS, GATD1, GBP1, GFRA1, GGT1,
GLB1, GLIS3, GNAI2, GNS, GPC6, GPN1, GPX4, GRB14, GRIA1, GSDME, GUSB, GYS1, HAVCR1, HELZ, HIF1A, HKDC1, HPCA, HPCAL1, HS1BP3, HSPA12A, HYI, ICOSLG, IFFO2, IFT22, IFT52,
IKBIP, IL15RA, ILK, IPO13, IPO5, IRAK4, IRS2, IRX3, ITGA9, ITGB3, ITIH3, ITM2B, ITPKC, JAK1, JCAD, KANSL1L, KBTBD4, KCNH1, KCNV2, KCTD12, KCTD16, KCTD3, KDSR, KIAA1958, KIFAP3,
KLHDC10, LACTB, LAMP2, LASP1, LDHA, LIG4, LIMS1, LIMS2, LIX1L, LLGL1, LNPEP, LONP2, LOX, LPXN, LRRC42, LRRN4, LTBP3, LYPD1, MACC1, MAGED2, MALT1, MAP1B, MAP2K5, MAP3K21, MAP3K7,
MAPDA, MAPK7, MAPRE1, MAPRE3, MB21D2, MINDY3, MLXIP, MOB2, MOB3A, MOCS3, MOS, MPI, MPPE1, MRNIP, MRPL16, MTCL1, MTCL3, MTRR, MVK, MYH11, MYH9, MYL3, MYL6, MYL6B, MYLK,
NAP1L1, NBEA, NCALD, NCOR2, NDRG1, NEFL, NEK6, NEU1, NFKBIE, NHLRC3, NME7, NPC1, NPEPL1, NR3C1, NRBP1, NSFL1C, NT5C3B, NTN1, NUB1, OARD1, OCC1, OGA, OGFR, OLFML2B, OTULIN,
P2RX4, P3H2, P4HA1, P4HA2, PAM, PAPLN, PAX8, PCLO, PDE3A, PDZK1, PEA15, PEF1, PFKL, PFKP, PGAM1, PGK1, PGK2, PGM1, PHAF1, PHKA2, PHLDA3, PHPT1, PIP4K2A, PIP4K2B, PITPNA,
PKLR, PKM, PLAAT3, PLBD2, PLCB4, PLEKHA2, PLEKHA5, PLEKHJ1, PLOD2, PLSCR3, PLSCR4, PLXND1, POGLUT2, POLL, PORCN, POU3F3, PPIP5K1, PPIP5K2, PPME1, PPP1R14B, PPP1R21, PPP1R3A, PPP2R3A, PRKAA1, PRKAB1,
PRKAB2, PRKAG2, PRKCA, PSAPL1, PTPN14, PTPRE, PTTG1IP, PURG, PUS10, PXN, PZP, RAB34, RAB36, RAB8B, RABGEF1, RADX, RAF1, RAPGEF1, RAPGEF4, RARA, RARRES2, RASA1, RASA2, RASA3, RASSF2,
RASSF4, RBBP9, RBIS, RBKS, REPIN1, RFNG, RFTN1, RGL3, RGN, RGS3, RHBDF2, RHOC, RHPN1, RIC8A, RIMOC1, RIPOR1, RLIG1, RNASET2, RNF34, RNH1, RP2, RRAD, RRAGB, RTCA, RTL1,
SCARB1, SCRN3, SEH1L, SEMA3E, SEMA5B, SEPTIN2, SEPTIN7, SEPTIN8, SEPTIN9, SERPINB6, SERPINB9, SERPINE1, SETMAR, SH3BP2, SH3BP5L, SH3GL1, SHISA2, SHISA4, SHMT1, SIRPA, SKIC2, SLC15A4, SLC1A1, SLC25A46, SLC2A1,
SLC2A13, SLC3A1, SLC4A4, SLC9D1, SMAD5, SMPDL3A, SMS, SMYD2, SMYD5, SNX25, SNX33, SOX12, SPA17, STAMBP, STARD3, STARD9, STX11, STX2, SYNPO, TAB2, TADA2B, TBC1D13, TBC1D22A, TBC1D22B, TBC1D23,
TBC1D25, TBC1D8B, TBC1D9B, TBCCD1, TCP11L1, TENM2, TENM4, TGFB1, TGFBI, TLCD3A, TLN1, TLR3, TM7SF3, TMEM14C, TMEM263, TMEM54, TMEM92, TMPRSS11E, TNFSF10, TNFSF9, TNIK, TNNI3K, TOM1L1, TP53BP2, TPI1,
TPST2, TRAF2, TRAF6, TRIB1, TRIM21, TRIM38, TRIM55, TRIO, TRO, TTC21B, TTYH3, TUBA1B, TUBA1C, TUBA3C, TUBAL3, TUBB, TUBB1, TUBB2A, TUBB3, TUBB6, TUBG2, TUSC1, TXNIP, UAP1L1, UBE2Z,
UBE3B, UBXN6, UGCG, UGGT2, UGT1A9, UNC119B, USH2A, USP14, VAMP4, VAMP5, VCAM1, VCAN, VEGFA, VIM, VLDLR, VOPP1, VPS11, VPS33A, VPS4B, WBP2, WDR47, WDR81, WDR91, WHAMM, WIPI2,
XPOT, XRCC4, YWHAE, YWHAG, ZBED6, ZBED8, ZBTB20, ZBTB41, ZC3HAV1L, ZDHHC16, ZFAND3, ZKSCAN2, ZKSCAN3, ZNF395, ZNF507, ZNF512

Set: TUHR4TKB KIDNEY TenPx18
